Organism: Homo sapiens
Source: ChEA3 tissue library, skin
Content: genes co-expressed with the factor in samples of this tissue

Co-expressed genes (300):
HUWE1, CHD8, SETD5, CNOT1, ACACA, MTOR, NSD1, PRPF8, TCF20, SRRM2, UBR4, ARHGAP35, BAZ2A, CHD4, KMT2D, SMARCA4, EP300, ICE1, CLASP1, SAFB, ACIN1, HTT, TRAPPC10, TRRAP, KLC1,
SMARCC1, UBN1, CBL, GTF2I, AMER1, CELF1, SPTAN1, SNRNP200, RP11-667M19.9, URB1, EPB41, GTF3C1, CDK12, SMCR8, SRCAP, POLR1A, UBR5, CCAR2, ATP2A2, KMT2A, HCFC1, PLCG1, PRRC2B, RBM33, RP11-797H7.1,
ZNF496, WNK1, BLTP2, ZMYND8, GCN1, NUTM2D, ZNF592, CAD, SPEN, MAML1, SUGP2, KDM3B, CDC42BPB, KDM5C, ATXN1L, EHMT1, ZBED4, XPO5, RALGAPB, FOXJ3, GTPBP1, CEP85, ECPAS, PRRC2A, MPRIP,
HECTD4, PRR14L, ANAPC1, ZNF646, HERC2, EWSR1, PDPR, KDM1A, TICRR, SEC16A, DYNC1H1, SYMPK, SOCS7, STAG3, XPO7, RBM12, ARID1A, PDS5A, RCC2, USP24, MED12, MYO18A, DCAF1, YEATS2, MTCL2,
DIDO1, NUP214, NSD2, NUMA1, NR2C2, MARK2, CTC-281F24.5, HIPK2, PTPRS, FAM186B, AMBRA1, POM121C, LRBA, SCAF4, RPTOR, SMARCD1, NOP9, PDE7A, GOLGA2P7, CDK5RAP2, DNHD1, MRPS18AP1, QSER1, LIG3, WASF2,
LRP8, TASOR2, WASH5P, ANKRD11, ILF3, SLC25A29, INCENP, AVL9, NUTM2G, RFWD3, NUP188, EIF4G1, BCR, MDN1, INTS1, ZZEF1, ZNF687, ZNF462, MADD, POLE, GATAD2B, DDX11, NUCLEOLIN, PRRC2C, PIP5K1A,
PRKDC, PTPRF, RAI1, GGA2, TNRC6A, CKAP5, PCDHAC1, CNOT3, PCDHA11, DHX38, PBX2, SF3B3, SP1, SREBF2, BPTF, SFSWAP, SART3, GBF1, IGF2R, ATXN2L, MICAL3, POM121, TBC1D8, MCM3AP, ADGRL1,
LUZP1, INTS3, CLEC16A, NCOR2, PCNX1, MED1, PDCD11, NCOR1, PPRC1, CAPRIN1, PLEKHA8, XPR1, CHD2, ARHGAP19, PHF3, KIF1B, TRIM44, TTLL4, CAMSAP1, UBTF, ANKRD17, CMTM4, AKT2, ALMS1, UGGT1,
ZFYVE9, KIF21B, RFX7, YBX1, ITPR3, NEURL4, SIK3, STX16-NPEPL1, ZNF532, SMURF1, SMG5, PABPC1, USP34, CHD6, ADAR, FAM169A, FNBP1L, UBXN7, DIAPH1, IGF1R, NACC1, RP11-488L18.4, LARS1, POLR2A, EIF4G2,
RNF169, SMG1, SPECC1, MTA1, PKD1P6, AKAP8L, WDR82, NUTM2A, DGKD, SUPT6H, CHRNB2, RP11-206L10.2, TAS2R3, KIAA0319L, HNRNPU, RAPGEF1, JMJD1C, POU2F1, GAK, MLLT6, SLFNL1, HNRNPUL1, SEC14L1, TAF15, PLEKHG3,
C11orf42, TMEM63A, DTNB, NUTM2B, BRD9, CNNM4, NUP205, XPO6, NUP98, WWP2, AC124312.1, AHCTF1, DHX15, HK1, CHD3, OBSCN, ATXN7L3, TRAPPC9, TANC2, PTBP1, APP, PASK, ARHGEF34P, ATRN, MFN2,
NUFIP2, KIF2A, UBE2O, FMNL2, PIK3C2A, CELSR3, BAHD1, HEATR1, TCOF1, STAT5B, PCNX3, ZXDC, AFF4, DNM2, NIPBL, SAFB2, TRIM28, CHD7, TSPO2, RP11-848G14.5, MAPK8IP3, GGA3, USP9X, MARF1, RP11-188C12.2

Transcription factor: ZNF609 (zinc finger protein 609)
